# Mesenchymal Progenitor cell:Muscle

Organism: Homo sapiens
Source: Enrichr library CellMarker Augmented 2021
Set type: marker genes of a cell type
Resource: http://biocc.hrbmu.edu.cn/CellMarker/

Genes (97):
ADAMTSL1, ADGRL4, ANGPTL2, ANTXR1, ARHGAP23, AXL, BGN, C1QTNF1, C1QTNF5, C1R, C1S, CALD1, CAV1, CCDC80, CDH11, CLEC14A, COL12A1, COL16A1, COL1A1, COL1A2, COL3A1, COL4A1, COL4A2, COL5A1, COL5A2,
COL6A1, COL6A3, CRIM1, CRYAB, CSPG4, DCN, DDR2, DKK3, EDIL3, EFEMP1, EFEMP2, EHD2, EMP1, ENG, FAP, FBN1, FBXL7, FIBIN, FN1, FSTL1, HEG1, HSPB6, HSPG2, HTRA1, IGFBP3,
IGFBP4, IGFBP6, IGFBP7, ISLR, ITGBL1, LAMA2, LAMA4, LAMB1, LOX, LOXL2, LTBP2, LUM, MCAM, MEDAG, MMP14, MMP2, MRGPRF, NNMT, NT5E, PARVA, PDGFRA, PDGFRB, PHLDB1, PLAT, PLSCR4,
POSTN, PRRX1, PXDC1, RHOJ, ROBO4, SERPINE1, SNAI2, SPARC, SRPX, SRPX2, SSC5D, SYDE1, SYNPO, TAGLN, TEK, TGFB1I1, THBS2, THY1, TIMP3, TNC, TNS2, TPM2
